Organism: Mus musculus
Source: miEAA, miRTarBase mature

microRNAs (2):
- mmu-miR-692
- mmu-miR-126a-5p

microRNA set: Scyl3
